# decreased lactate dehydrogenase level

Organism: Mus musculus
Source: Mouse Genome Informatics, Mammalian Phenotype annotations of single-gene genotypes

reduced level of the tetrameric enzyme that, along with the coenzyme NAD+, catalyzes the interconversion of lactate and pyruvate

Genes whose perturbation gives this phenotype (22):
- Rgsc1501: Rgsc1501/Rgsc1501<+>
- Ndufs3 (NADH:ubiquinone oxidoreductase core subunit S3): Ndufs3<tm1a(EUCOMM)Wtsi>/Ndufs3<+>
- Fto (FTO alpha-ketoglutarate dependent dioxygenase): Fto<tm1a(EUCOMM)Wtsi>/Fto<tm1a(EUCOMM)Wtsi>
- Miga2 (mitoguardin 2): Miga2<tm1a(KOMP)Wtsi>/Miga2<tm1a(KOMP)Wtsi>
- Cth (cystathionine gamma lyase): Cth<tm1Iish>/Cth<tm1Iish> PMID:20566639
- Eif4e3 (eukaryotic translation initiation factor 4E member 3): Eif4e3<tm1a(KOMP)Wtsi>/Eif4e3<tm1a(KOMP)Wtsi>
- Ldha (lactate dehydrogenase A): Ldha<tm1a(EUCOMM)Wtsi>/Ldha<+>
- Cog2 (component of oligomeric golgi complex 2): Cog2<tm1a(KOMP)Wtsi>/Cog2<+>
- Ptgs2 (prostaglandin-endoperoxide synthase 2): Ptgs2<tm1Unc>/Ptgs2<tm1Unc> PMID:12381531
- Slc35f1 (solute carrier family 35, member F1): Slc35f1<tm1a(KOMP)Wtsi>/Slc35f1<tm1a(KOMP)Wtsi>
- Agpat3 (1-acylglycerol-3-phosphate O-acyltransferase 3): Agpat3<tm1a(EUCOMM)Wtsi>/Agpat3<+>
- Nlrc4 (NLR family, CARD domain containing 4): Nlrc4<em1Vnce>/Nlrc4<em1Vnce> PMID:32342103; Nlrc4<em2Vnce>/Nlrc4<em2Vnce> PMID:32342103
- Fam234b (family with sequence similarity 234, member B): Fam234b<tm1a(EUCOMM)Wtsi>/Fam234b<tm1a(EUCOMM)Wtsi>
- Amfr (autocrine motility factor receptor): Amfr<tm1a(KOMP)Wtsi>/Amfr<tm1a(KOMP)Wtsi>
- Nlrp3 (NLR family, pyrin domain containing 3): Nlrp3<tm1Bhk>/Nlrp3<tm1Bhk> PMID:22753929
- Ift20 (intraflagellar transport 20): Ift20<tm1a(EUCOMM)Wtsi>/Ift20<+>
- Sptbn1 (spectrin beta, non-erythrocytic 1): Sptbn1<tm1a(EUCOMM)Wtsi>/Sptbn1<+>
- Cpb2 (carboxypeptidase B2): Cpb2<tm1Mng>/Cpb2<tm1Mng> PMID:16565485
- Nf1 (neurofibromin 1): Nf1<tm1a(KOMP)Wtsi>/Nf1<+>
- Bbc3 (BCL2 binding component 3): Bbc3<tm1Gpz>/Bbc3<tm1Gpz> PMID:16399862
- Epc2 (enhancer of polycomb homolog 2): Epc2<tm1a(EUCOMM)Wtsi>/Epc2<tm1a(EUCOMM)Wtsi>
- Nlrp1b (NLR family, pyrin domain containing 1B): Nlrp1b<tm1Bhk>/Nlrp1b<tm1Bhk> PMID:22753929

Further genes annotated to more specific terms (3):
Cdipt, Arv1, Pcmt1

Identifier: MP:0005571
Synonyms: decreased LDH level; reduced lactate dehydrogenase level; reduced LDH level
Parent terms: is a abnormal lactate dehydrogenase level; is a decreased enzyme/coenzyme level
Child terms with annotated genes: decreased circulating lactate dehydrogenase level (3)
